autosomal recessive limb-girdle muscular dystrophy type 2R1
Homo sapiens, GenCC gene-disease validity submissions

Identifier: MONDO:0014977

Genes (1):
- POGLUT1 (protein O-glucosyltransferase 1): moderate (autosomal recessive, Ambry Genetics); strong (autosomal recessive, Labcorp Genetics (formerly Invitae)) PMID:31897643 PMID:37213117; supportive (autosomal recessive, Orphanet) PMID:27807076; strong (autosomal recessive, PanelApp Australia) PMID:24387993 PMID:27807076
